Organism: Homo sapiens
Source: miEAA, miRPathDB GO Biological process mature

microRNAs (1):
hsa-miR-133a-3p

microRNA set: L-glutamate import
